Leucine-rich repeat kinase 2 S935 phosphorylation (LRRK2 pS935)
Therapeutic Target Database, patented-recorded target

Gene: LRRK2
Synonyms: PARK8 S935 phosphorylation; LRRK2 S935 phosphorylation; Dardarin S935 phosphorylation
Class: Kinase
EC number: EC 2.7.11.1
Function: The process involves activation of nicotinic acid adenine dinucleotide phosphate (NAADP) receptors, increase in lysosomal pH, and calcium release from lysosomes. Together with RAB29, plays a role in the retrograde trafficking pathway for recycling proteins, such as mannose 6 phosphate receptor (M6PR), between lysosomes and the Golgi apparatus in a retromer-dependent manner. Regulates neuronal process morphology in the intact central nervous system (CNS). Plays a role in synaptic vesicle trafficking. Phosphorylates PRDX3. Has GTPase activity. May play a role in the phosphorylation of proteins central to Parkinson disease. Plays an important role in recuiting SEC16A to endoplasmic reticulum exit sites (ERES) and in regulating ER to Golgi vesicle-mediated transport and ERES organization. Positively regulates autophagy through a calcium-dependent activation of the CaMKK/AMPK signaling pathway.

Drugs by highest clinical status
Patented: Fused thiophene derivative 1 (inhibitor)
